microRNA set: heart valve formation (GO:0003188)
Species: Mus musculus
Database: miEAA, GO Annotations indirect mature

microRNAs (8):
mmu-miR-124-3p, mmu-miR-124-5p, mmu-miR-145a-5p, mmu-miR-202-3p, mmu-miR-202-5p, mmu-miR-343, mmu-miR-3473c, mmu-miR-712-5p
